Organism: Homo sapiens
Source: Harmonizome dataset GO Biological Process Annotations
Set type: biological process
Association: gene-biological process associations from curated gene annotations
Measurement: association by literature curation

Genes (26):
- AGO2 (argonaute RISC catalytic component 2)
- AHCYL1 (adenosylhomocysteinase like 1)
- BARD1 (BRCA1 associated RING domain 1)
- BTG2 (BTG anti-proliferation factor 2)
- CCNB1 (cyclin B1)
- CCNT1 (cyclin T1)
- CDC73 (cell division cycle 73)
- CDK9 (cyclin dependent kinase 9)
- CNOT1 (CCR4-NOT transcription complex subunit 1)
- CNOT7 (CCR4-NOT transcription complex subunit 7)
- CPEB3 (cytoplasmic polyadenylation element binding protein 3)
- CTR9 (CTR9 component of Paf1/RNA polymerase II complex)
- LEO1 (LEO1 component of Paf1/RNA polymerase II complex)
- NCBP1 (nuclear cap binding protein subunit 1)
- NELFE (negative elongation factor complex member E)
- PABPC1 (poly(A) binding protein cytoplasmic 1)
- PAF1 (PAF1 component of Paf1/RNA polymerase II complex)
- POLR2G (RNA polymerase II subunit G)
- RNF20 (ring finger protein 20)
- RNF40 (ring finger protein 40)
- SUPT5H (SPT5 homolog, DSIF elongation factor subunit)
- TNRC6B (trinucleotide repeat containing adaptor 6B)
- TNRC6C (trinucleotide repeat containing adaptor 6C)
- TOB1 (transducer of ERBB2, 1)
- ZC3H14 (zinc finger CCCH-type containing 14)
- ZFP36 (ZFP36 zinc finger CCCH-type)

Gene list: regulation of mrna 3'-end processing
Any process that modulates the frequency, rate or extent of mRNA 3'-end processing, any process involved in forming the mature 3' end of an mRNA molecule. (Gene Ontology, GO_0031440)
Link: http://amigo.geneontology.org/amigo/term/GO:0031440
